embryonic peripheral glial cell 6
Drosophila melanogaster, Alliance of Genome Resources curated wild-type expression

Embryonic peripheral glial cell associated with the intersegmental nerve (ISN) and located laterally to ePG5. It develops from neuroblast 2-5 (von Hilchen et al., 2008) and gives rise to a perineurial glial cell (von Hilchen et al., 2013).

Identifier: FBbt:00110109
Synonyms: ePG6
Parent terms: is a ectodermal derivative; is a embryonic peripheral glial cell

Genes expressed here (5):
- cas (castor): (embryonic stage 12, in situ reporter) PMID:18077143; (embryonic stage 16, in situ reporter) PMID:18077143; 5 more
- Fie (Fire exit): (embryonic stage 16, in situ reporter) PMID:18077143; (embryonic stage 15, in situ reporter) PMID:18077143; 6 more
- mirr (mirror): (embryonic stage 15, in situ reporter) PMID:18077143; (embryonic stage 16, in situ reporter) PMID:18077143; 2 more
- nej (nejire): (embryonic stage 15, in situ reporter) PMID:21213301
- svp (seven up): (embryonic stage 13, in situ reporter) PMID:18077143; (embryonic stage 14, in situ reporter) PMID:18077143; 3 more
